sialyltransferase activity
Homo sapiens, Gene Ontology annotations

Catalysis of the transfer of sialic acid to an acceptor molecule, typically the terminal portions of the sialylated glycolipids (gangliosides) or to the N- or O-linked sugar chains of glycoproteins.

Identifier: GO:0008373
Parent terms: is a glycosyltransferase activity
Child terms with annotated genes: alpha-N-acetylgalactosaminide alpha-2,6-sialyltransferase activity (6); alpha-N-acetylneuraminate alpha-2,8-sialyltransferase activity (6); beta-galactoside alpha-2,6-sialyltransferase activity (2); beta-galactoside (CMP) alpha-2,3-sialyltransferase activity (7); N-acetyllactosaminide alpha-2,3-sialyltransferase activity (3); beta-D-galactosyl-(1->3)-N-acetyl-beta-D-galactosaminide alpha-2,3- sialyltransferase activity (4); alpha-N-acetylneuraminyl-2,3-beta-galactosyl-1,3-N-acetyl-galactosaminide 6-alpha-sialyltransferase activity (4); lactosylceramide alpha-2,3-sialyltransferase activity (1)
Aspect: molecular function
Evidence codes: IBA biological aspect of ancestor; IDA direct assay; IEA electronic annotation; ISS sequence or structural similarity; NAS non-traceable author statement; TAS traceable author statement

Genes annotated directly (13):
- ST6GALNAC6 (ST6 N-acetylgalactosaminide alpha-2,6-sialyltransferase 6): enables, IDA PMID:17123352; IEA; ISS PMID:12668675
- ST6GAL1 (ST6 beta-galactoside alpha-2,6-sialyltransferase 1): enables, IDA PMID:21081508; TAS; IEA
- ST6GALNAC4 (ST6 N-acetylgalactosaminide alpha-2,6-sialyltransferase 4): enables, TAS PMID:10207017; TAS; IEA
- ST3GAL5 (ST3 beta-galactoside alpha-2,3-sialyltransferase 5): enables, TAS PMID:10092602; IEA
- ST6GALNAC1 (ST6 N-acetylgalactosaminide alpha-2,6-sialyltransferase 1): enables, NAS PMID:10536037; IEA
- ST8SIA6 (ST8 alpha-N-acetyl-neuraminide alpha-2,8-sialyltransferase 6): enables, IEA; ISS PMID:11980897
- ST8SIA5 (ST8 alpha-N-acetyl-neuraminide alpha-2,8-sialyltransferase 5): enables, TAS PMID:9199191; IEA; ISS
- ST3GAL3 (ST3 beta-galactoside alpha-2,3-sialyltransferase 3): enables, TAS; IEA; IBA
- ST3GAL6 (ST3 beta-galactoside alpha-2,3-sialyltransferase 6): enables, IEA; IBA
- ST6GALNAC3 (ST6 N-acetylgalactosaminide alpha-2,6-sialyltransferase 3): enables, IDA PMID:17123352; TAS; IEA
- ST8SIA4 (ST8 alpha-N-acetyl-neuraminide alpha-2,8-sialyltransferase 4): enables, IDA PMID:28810663; IEA
- ST6GALNAC5 (ST6 N-acetylgalactosaminide alpha-2,6-sialyltransferase 5): enables, IEA; ISS PMID:12668675
- ST8SIA1 (ST8 alpha-N-acetyl-neuraminide alpha-2,8-sialyltransferase 1): enables, TAS PMID:8195250; IEA

Genes annotated directly: enables, IEA (4):
- C20orf173 (chromosome 20 open reading frame 173)
- ST8SIA2 (ST8 alpha-N-acetyl-neuraminide alpha-2,8-sialyltransferase 2)
- ST8SIA3 (ST8 alpha-N-acetyl-neuraminide alpha-2,8-sialyltransferase 3)
- ST6GAL2 (ST6 beta-galactoside alpha-2,6-sialyltransferase 2)

Genes annotated directly: enables, TAS; IEA (4):
- ST3GAL1 (ST3 beta-galactoside alpha-2,3-sialyltransferase 1)
- ST3GAL2 (ST3 beta-galactoside alpha-2,3-sialyltransferase 2)
- ST3GAL4 (ST3 beta-galactoside alpha-2,3-sialyltransferase 4)
- ST6GALNAC2 (ST6 N-acetylgalactosaminide alpha-2,6-sialyltransferase 2)
